GO term: single-stranded DNA 3'-5' DNA exonuclease activity
Species: Dictyostelium discoideum
Database: Gene Ontology annotations
Description: Catalysis of the sequential cleavage of mononucleotides from a free 3' terminus of a single-stranded DNA molecule.
Identifier: GO:0008310
Synonyms: single-stranded DNA 3'-5' exodeoxyribonuclease activity
Parent terms: is a 3'-5'-DNA exonuclease activity; is a single-stranded DNA exodeoxyribonuclease activity
Aspect: molecular function
Evidence codes: IBA biological aspect of ancestor

Genes annotated directly: enables, IBA (5):
exdl2A, DDB_G0285657, DDB_G0274351, DDB_G0283189, exdl2B
